# regulation of macrophage differentiation (GO:0045649)

Organism: Danio rerio
Source: FishEnrichr library GO Biological Process GeneRIF Predicted zscore
Set type: genes predicted for the term from their co-expression with genes already linked to it

Genes (93):
- abcc6a (ATP binding cassette subfamily C member 6a)
- ackr3b (atypical chemokine receptor 3b)
- ajuba (ajuba LIM protein)
- aqp3a (aquaporin 3a)
- bmp2a (bone morphogenetic protein 2a)
- boc (BOC cell adhesion associated, oncogene regulated)
- cav1 (caveolin 1)
- cavin1b (caveolae associated protein 1b)
- ccdc80 (coiled-coil domain containing 80)
- cd2ap (CD2 associated protein)
- cebpa (CCAAT enhancer binding protein alpha)
- cfl1l (cofilin 1 (non-muscle), like)
- cldnb (claudin b)
- col10a1a (collagen, type X, alpha 1a)
- col12a1a (collagen, type XII, alpha 1a)
- col12a1b (collagen, type XII, alpha 1b)
- col1a1a (collagen, type I, alpha 1a)
- col1a1b (collagen, type I, alpha 1b)
- crabp2a (cellular retinoic acid binding protein 2, a)
- creb3l2 (cAMP responsive element binding protein 3 like 2)
- ctsk (cathepsin K)
- dlx3b (distal-less homeobox 3b)
- dusp6 (dual specificity phosphatase 6)
- enpp1 (ectonucleotide pyrophosphatase/phosphodiesterase 1)
- enpp2 (ectonucleotide pyrophosphatase/phosphodiesterase 2)
- entpd1 (ectonucleoside triphosphate diphosphohydrolase 1)
- entpd5a (ectonucleoside triphosphate diphosphohydrolase 5a)
- ephb4b (eph receptor B4b)
- fgf3 (fibroblast growth factor 3)
- fn1a (fibronectin 1a)
- foxc1a (forkhead box C1a)
- foxc1b (forkhead box C1b)
- fzd2 (frizzled class receptor 2)
- fzd7a (frizzled class receptor 7a)
- gas6 (growth arrest specific 6)
- gpc4 (glypican 4)
- grhl1 (grainyhead like transcription factor 1)
- grna (granulin a)
- havcr1 (hepatitis A virus cellular receptor 1)
- ifi30a (IFI30 lysosomal thiol reductase a)
- ifitm5 (interferon induced transmembrane protein 5)
- igfbp3 (insulin like growth factor binding protein 3)
- inppl1a (inositol polyphosphate phosphatase like 1a)
- jag1b (jagged canonical Notch ligand 1b)
- jun (Jun proto-oncogene, AP-1 transcription factor subunit)
- jupa (junction plakoglobin a)
- klf2b (KLF transcription factor 2b)
- kremen1 (kringle containing transmembrane protein 1)
- krt8 (keratin 8)
- lamb1a (laminin subunit beta 1a)
- lrrk2 (leucine-rich repeat kinase 2)
- ltbp3 (latent transforming growth factor beta binding protein 3)
- lum (lumican)
- mafba (MAF bZIP transcription factor Ba)
- mdka (midkine a)
- mmp14a (matrix metallopeptidase 14a (membrane-inserted))
- mmp14b (matrix metallopeptidase 14b (membrane-inserted))
- mmp2 (matrix metallopeptidase 2)
- mpeg1.1 (macrophage expressed 1, tandem duplicate 1)
- naca (nascent polypeptide associated complex subunit alpha)
- net1 (neuroepithelial cell transforming 1)
- nog2 (noggin 2)
- pak2a (p21 protein (Cdc42/Rac)-activated kinase 2a)
- pard6gb (par-6 family cell polarity regulator gamma b)
- plod1a (procollagen-lysine, 2-oxoglutarate 5-dioxygenase 1a)
- prp
- ptbp1a (polypyrimidine tract binding protein 1a)
- ptgdsb.1 (prostaglandin D2 synthase b, tandem duplicate 1)
- ptpn6 (protein tyrosine phosphatase non-receptor type 6)
- rasl11b (RAS-like, family 11, member B)
- rgs2 (regulator of G protein signaling 2)
- rpl3 (ribosomal protein L3)
- runx2b (RUNX family transcription factor 2b)
- s1pr1 (sphingosine-1-phosphate receptor 1)
- sdc2 (syndecan 2)
- selenon (selenoprotein N)
- serpinh1b (serpin peptidase inhibitor, clade H (heat shock protein 47), member 1b)
- sfrp5 (secreted frizzled-related protein 5)
- smad1 (SMAD family member 1)
- snx5 (sorting nexin 5)
- sparc (secreted protein, acidic, cysteine-rich (osteonectin))
- sting1 (stimulator of interferon response cGAMP interactor 1)
- tgfb3 (transforming growth factor, beta 3)
- tmsb4x (thymosin beta 4 X-linked)
- tnfrsf1a (tumor necrosis factor receptor superfamily, member 1a)
- tp53bp2a (tumor protein p53 binding protein, 2a)
- tp63 (tumor protein p63)
- wls (Wnt ligand secretion mediator)
- wnt2 (wingless-type MMTV integration site family member 2)
- wnt5a (wingless-type MMTV integration site family, member 5a)
- wnt5b (wingless-type MMTV integration site family, member 5b)
- yap1 (Yes1 associated transcriptional regulator)
- ybx1 (Y box binding protein 1)
